# ZNF580 (zinc finger protein 580) (part 2 of 4)

Organism: Homo sapiens
Source: GTRD 20.06
Method: at least one ChIP-seq meta-cluster of the factor in the promoter, -1000 to +100 bp from the transcription start site

Bound genes, continued:
AL158152.2, AKAP12, AFG3L1P, SNAP29, CASC11, RAVER2, ENSG00000253720, RPS15, ENSG00000239899, AQR, ENSG00000259784, ZSWIM4, ZNF740, RTTN, MLXIPL, AC068987.2, LINC01132, ZNF587B, GGH, SMAD5, CYREN, ADORA2A, CDKL1, MATN3, ENTREP3,
CSF3, GSTCD, SOAT2, COMMD9, DDX46, HDAC11-AS1, RNU6-2, FSTL3, RAB26, SDHAF3, FAM53A, VSIR, STX2, ZNF706, MED13, ENSG00000259235, ENSG00000260493, AC133919.1, HES1, ZNF572, ENSG00000258982, MIR5093, ZNF747, HMGA2, ELOVL7,
SCARNA16, ELOVL1, C14orf93, LONRF1, KIAA0586, KMT5B, AL606970.1, HMGXB4, ENSG00000269476, MRPL2, ENSG00000279257, NUP50, GNL2, LRPPRC, C4orf36, FAM86B1, RFPL2, ZNG1A, ENSG00000237301, GTF3C5, OSBP2, ENSG00000224988, ZNF286B, YAF2, TMEM14B,
ZNF443, ITGB1-DT, RAP2C, ARMC12, CRB3, STAT4, EXTL2, KMT5A, MAP3K3, MROCKI, RPS2, SNX29, XKR9, EPB41L4A, AC074327.1, AL358613.2, FAM186A, GPATCH3, IRS1, MYBL2, ENSG00000215006, SLC34A1, FOXC1, TBR1, PRSS12,
MARCHF4, H4C16, ENSG00000249740, FAM117A, TUT4, CHKB-DT, IQGAP1, TTLL12, NT5M, ENSG00000282836, RCN1, ATP6V0D1, KRI1, JOSD2, CCSAP, EIF4ENIF1, ENSG00000260430, H1-9P, MRPL10, PPP2R1B, DENND1C, AP006287.2, SIN3A, QSOX2, DUSP6,
MVB12A, SPIN2B, FYN, PDE5A, HMGCR, ILK, SLTM, EFNA4, FBXW9, JOSD1, EIF1AY, GHRHR, CDC42EP1, PPP2R5D, JAM3, SNORD33, DNAH14, ENSG00000237854, B4GALT4, ADCY6-DT, FOSL2, TMEM127, ENSG00000273189, ENSG00000220804, DMGDH,
ANXA2R-AS1, ENSG00000263237, AC051619.8, POLR3H, ENSG00000276991, DNAJB1, AL136141.1, FIZ1, ENSG00000261147, JAK3, DYRK4, GOLGB1, CYP2U1-AS1, NDFIP1, MGLL, CILK1, AC008667.4, DLL4, MDP1, ENSG00000276784, MRPL51, UBE2F-SCLY, TMEM167B-DT, HMGA2-AS1, RIBC1,
ANKIB1, AL392046.1, TGS1, RNF34, TNFRSF10B-AS1, OGFOD2, HLA-E, PHKB, ACTR3, DHRS4-AS1, LOC124906195, PGBD5, TMEM123-DT, USP22, NQO1, NTHL1, OTUB2, SH3D19, ENSG00000258539, TEX55, CLASP1, ARL5B, ZNF687, MARCHF8, BZW1,
CTDSP2, ENSG00000254678, GOLPH3L, ENSG00000124224, LINC01558, ODAD3, LRBA, FOXL1, KIFC1, LSM14B, ZFAND4, LACTB2, RBMX, TXLNB, CNPY2, TRAPPC6B, WIPI2, TMEM192, NXPH1, RNU6-409P, PUM1, NEK10, DDX10, PRMT5, ACTB,
AC013546.1, FBXO21, CEP131, ENSG00000274605, SEMA3A, REG4, GINS4, PCGF5, ENSG00000258017, CCDC86, DNAH7, EGLN2, LINC02321, CEP135, PTMS, SND1, USP25, ENSG00000258620, NOL10, RMDN3, GRIPAP1, SLC43A1, ACBD7, NSMCE2, TMEM258,
MAN2A2, IL17RC, RBM28, AL138966.2, FRAT2, IKZF4, PSKH1, IQCH, FOXJ3, VPS4A, TOB1-AS1, ENSG00000229931, FGFR1, ENSG00000217862, DIP2B, RNF103-CHMP3, HGD, ENSG00000203546, WNK1, TM2D3, ST6GALNAC2, PHLPP1, TMEM167A, FOXN2, ENSG00000280426,
TRIB3, ERH, SALL2, NUP107, CFAP74, LMF1, FUT2, CEP112, KGD4, AC073389.1, LOC124902108, ENSG00000279840, ENSG00000267174, POLR1A, UPF2, PRPSAP2, PDE6D, UBE2B, HSPBP1, PCYOX1L, TOP3B, KBTBD7, PMP22, RIPK4, THNSL1,
RPUSD3, DHODH, ERMAP, EDRF1, TSLIG3C, ENSG00000263627, TMEM91, TAF10, ARRDC2, MSH6, ENSG00000271119, ACTG1, BCL7B, GNA13, MZF1, C3orf38, TIMP2, ENSG00000265799, TBCC, ZNF503-AS2, LINC01352, RBM38, NFYA, FARP2, ENSG00000235013,
LOC100288637, SAT2, FH, PRR7, SLU7, PI4K2A, PSMD13, ENSG00000255513, ARHGEF16, RPL13, RCBTB1, ZFP36L1, EFCAB14, HMMR, SMIM14, TMEM126A, CDK12, RAI14, EHMT1, HRCT1, SCNN1D, CES5A, B9D1, ENSG00000133961, ZNF175,
STAT5A, EPG5, ZBED5, AMDHD1, ZFHX2, MYCL, LDLRAP1, AHNAK, SLC26A1, RAMP2, OSBPL7, ENSG00000282199, FAF1, NIPA2, TMC4, RALB, SUPT3H, RB1CC1, KRT15, ZNF775, RCC2, NEDD4, SH3KBP1, PPP1R13L, PRPF4,
THRAP3, C16orf46, TCF7, MPV17L, SSTR5, AC078929.1, UACA, AC027796.1, TFIP11-DT, CEMIP, CABLES1, GOLGA1, TEFM, EXOSC7, ACOX1, SON, MIR138-1, SUGT1, APC2, COPS3, C4orf46, TP53I11, SMIM10L1, ENSG00000181741, LOC105274304,
MERTK, CABP1-DT, NPIPB2, SNHG25, ANG, HEG1, DDX1, AP003031.1, AC008572.1, ENSG00000256861, UVSSA, IGHMBP2, AC022511.1, ENSG00000162840, LNX2, BABAM1, LARS1, SNRNP48, WDR36, LYSET, ANO8, LINC02537, CARM1, PI4KAP1, SNRPA,
TMCC1, GNAS, CANT1, DNAAF5, CDC42SE2, LOC124904769, BEX3, MTNAP1, ADNP-AS1, MRC2, TMEM181, ENSG00000272921, EFCAB12, ENSG00000242797, EZR-AS1, PSME2, TRA2B, NSMCE1-DT, ARK2N, RBBP9, AC008738.1, C1GALT1, TSLIG2, TMEM144, DHX30,
TRMT10A, SRP14, HBS1L, PSMD12, KLHL17, ENSG00000255508, DGLUCY, SLC22A16, MTO1, ZCCHC7, IQCK, CCDC40, SSRP1, AC129492.2, TSR2, GUSBP1, LOC105371083, BHLHE40-AS1, AC018926.2, PLEKHM3, RB1, ENSG00000270419, DALRD3, PPP1R3F, UBQLN1-AS1,
CCDC6, RBM6, KIAA1586, ENTPD2, DVL2, CTNNBIP1-AS1, TIMM29, TOM1, ITGAL, NUMA1, TUBE1, TDRD10, AL117378.2, GDPD1, NDUFV1-DT, SPART, ENSG00000273155, METTL22, DROSHA, FNBP1, MAZ, ZNF709, BAMBI, AP3B2, TRDMT1,
BRME1, SEMA3B, SNORD3J, EGLN3, STARD3, TM4SF5, AL161772.1, LMAN1, KCTD10, ZFC3H1, SH3TC2, NT5E, ENSG00000257767, MAPK3, CRX, SYNPO2, Z82214.1, DPY19L4, THEM6, LOC124907890, ENSG00000253257, DMAC2, CHN2, AC023509.3, SNHG32,
ZMYM4, BSCL2, SNRPN, ACOX3, ZEB1, DSTYK, ATXN7L3B, MSL1, RNVU1-26, DNAAF4-CCPG1, SREK1IP1, RRM2, ZMIZ1-AS1, GFI1B, XRCC4, ENSG00000226912, SECISBP2, ENAH, HPS4, COCH, ZNF493, CNNM2, RAB3GAP1, ENSG00000267059, NDUFB9,
TRIR, SDE2, MIR210, ENKUR, RMC1, FAHD2A, COX11, GATM, LGI4, SLC5A3, FHAD1, MTOR, RNF223, ENSG00000277583, DCUN1D4, SEC31A, NDUFS6, CNDP2, DDX49, MRPL21, SLC23A1, PHACTR4, SP3, LOC124904048, ASIC3,
FGD5-AS1, FAM32A, GATAD2A, SH3BP5L, TMEM45A, STAG1, ZNF615, SETD3, RUMY1, ZDHHC17, ZBED8, EEF2K, VPS51, FAM156A, CCDC171, LNP1, WASHC4, FRMD5, SF3B3, MRPL20, DUSP7, AFF4-DT, ECEL1P2, MCMBP, NIPAL3,
CASP10, ZNF791, SUPT4H1, CDC25A, TIGD5, PRDM2, SNORD45C, DDX19A, ARHGEF28, LSM11, CHCHD5, HELZ, PCBP4, C4orf33, ENSG00000172014, CGRRF1, MAPK13, TULP3, RTF2, LYRM2, TIMM22, ZNF282, RAB17, AL031432.3, SCAF4,
TYW1B, BAIAP3, LOH12CR2, PLPPR1, SOD1, HMBOX1, TXLNG, NT5DC2, ZNF136, ENSG00000266501, TMTC4, DHFR2, ANKRD23, EZH1, COPS9, ARX, TIMM8A, SHMT2, NR4A1, CEBPB-AS1, HBZP1, NCAPD3, DYNC2I2, PPP1CB, NCMAP,
DENND2B, CLPB, SLC10A7, ENSG00000283196, DRC9, AC044849.1, GPR173, CYB561D2, BCL2L2, DIS3, TOMM22, EBF4, ALKBH7, GLG1, ATP6V0C, SEC1P, RN7SK, ARRDC3-AS1, AC022144.1, ENSG00000282682, AP1M1, MIR3613, MXI1, FANCA, CD74,
ADRA2A, CDK8, CHMP3, FUCA1, PLEKHB1, FTX, MAP3K4, AC016831.1, RERE, CCDC146, TBC1D2, SIRT6, NF1, TMEM33, SYPL1, ENSG00000280161, NDUFV2, RNF19A, C5orf63, SNRPC, PRADC1, PPCS, LAS1L, CLK1, WDR38,
HAL, FANK1, TRAK1, HIVEP2, NDUFB1, RMND5A, ENSG00000277782, RGS5, VOPP1, BRAP, GSTO1, ZNF143, SLC45A4, YPEL3, ZFP14, MED30, SLC1A5, ENSG00000280046, PARP2, LCP2, IGF1R, SRCAP-AS1, SUSD2, BCAP29, WASHC2C,
WRN, LSR, TMEM50A, DENND3-AS1, PSMG3, BACC1, RAPGEF5, NELFE, AJ003147.1, MXD3, RHBDD3, TXNRD2, CBX2, BTAF1, FZD4-DT, RAPH1, CACNA2D4, SLC12A5-AS1, ADAMTS7P4, RXRA, PYROXD1, HERC2P2, C19orf44, ABCB7, CDC42BPG,
VPS33A, ZNF321P, LOC101929270, AAGAB, MIR99AHG, RER1, PTRHD1, IFI35, PCBP1, DARS2, CLCC1, MIR320A, GNE, EGFR, PPP6R1, PRECSIT, PSMA2P3, LDLR, NKAIN1, PARD3, TRIM15, ZFYVE28, RHPN1-AS1, RUSC2, ENSG00000256632,
C9orf163, FGFR3P6, MEMO1, TMEM38B, GDAP1, SIGIRR, SORL1, RAG1, ERCC4, RBBP5, ROMO1, SYT14, EPHX1, MAPK14, SPTLC3, RLIG1, AIFM2, ARL4A, BBOF1, MARS1, NUDT6, KRT10, TNFRSF1A, ENSG00000231113, RHNO1,
TMEM18-DT, RABGGTB, PRRC2C, TTC5, KMT2E, SDHAP4, RALGAPA1, STX7, ENSG00000230530, ENSG00000253919, FAABTP, ENSG00000229167, AP4M1, SLC4A8-AS1, ARPC1B, LINC00886, ENSG00000273734, HSP90AA1, FOXN3-AS1, RNF157-AS1, CDC45, LINC02323, ABCC6, ENSG00000253666, TAP2,
CHFR, PDXDC1, DDX31, SNRPA1-DT, SYTL1, DLL1, TPI1, ENSG00000261071, CES3, ENSG00000280129, KCTD9, C9, RPL19, CCT4, SEC11A, RASGRP1, ENSG00000266302, KCNH3, KIF2A, CYRIB, ENSG00000176933, INO80C, CLHC1, MAST3, EIF1AD,
ZNF724, NBPF12, TMEM203, ARHGEF10L, SNRPF-DT, LTBP4, USP27X, CCDC92B, AC010735.2, CTXN2, MON1B, AKAP17A, LIPT1, LINC03051, PPP4R2, SNAPC5, WASHC2A, YAE1, MIR7973-2, ITGB7, MNMIP1, AC120024.1, CLTA, SARAF, IPO8,
SCAMP1-AS1, INTS2, USP28, PAFAH1B3, SBK2, ACVR1B, DNAJA2, MCAT, GGCTP1, BAK1, CLK3, PRPF38A, LINC01623, CFAP184, ENSG00000267185, ZKSCAN2, ZNF692-DT, KLHL28, ZNF563, SPTLC2, PRXL2C, PRPSAP1, KLLN, ENSG00000271855, NXF1,
ECE1, HHATL, AC108002.1, ARID1A, BAZ1B, ENSG00000272562, EWSR1, BRCA2, TLL2, BTN3A2, LOC105371430, GCAT, CALM2, GUSBP5, NAT10, ECI2-DT, LINC01664, NCOA1, WDR24, ENSG00000259984, PRAME-AS, ENSG00000267280, ENSG00000239969, OLMALINC, DCLRE1C,
ENSG00000230124, ENSG00000256966, INTS1, HLA-C, AP003419.2, NFIA, RPS20, DAGLB, IL23A, FAM162A, KLHL11, CHKB, ELOA-AS1, FKTN, PDE4C, CCNA2, ATXN7L1, DVL3, SOCS7, AL161640.1, GPR35, C5orf22, ZBTB21, WFDC3, GPATCH11,
YARS1, RPA2, RFT1, TUBG2, AL139384.2, SF3B1, GLB1, ITPR1-DT, RSL1D1, AC003102.1, WDR11-DT, AC145285.3, ACYP2, CBLL1, ASB6, RPS4X, AJAP1, AFG2A, KLHL32, SPG21, ENSG00000276302, GNG10, UBAP2L, IFITM2, SORD2P,
AC138512.1, GINS3, CPSF2, MRPL12, ATG12, MRPS27, SMC3, RRS1-DT, WDR83, LOC124901405, LINC01273, ZNF23, AL132711.1, MEN1, DECR2, ENSG00000275634, LIN7C, PFKFB2, CEBPD, ERCC8, MRPS30-DT, B3GLCT, RASGRP2, ENSG00000264772, ACBD5,
ZDHHC24, SPATA2, DRAM2, FAM50B, BOD1, TGIF2, GCFC2, ZNF823, STARD7, MPLKIP, GORASP2, AC020659.2, CATIP, BPTF, TEN1-CDK3, INTS5, CT45A10, TAF5L, MHENCR, RNMT, DPY19L1, ITIH1, LCMT2, TF, TNFRSF8,
MIR3912, ZC2HC1A, ENSG00000261485, SLBP, EIF4EBP2, NEDD4L, MRGPRG-AS1, NUDT15, SNORD42B, MMP15, YBEY, ITGA9-AS1, RASL10B, GYG1, ENSG00000248461, ABTB3, RTN4, SP9, HCG27, ACTR5, VTRNA1-1, PSMA3, ENSG00000197536, FAM131B-AS2, LINC02118,
SLC66A2, TWNK, ZNF607, ENSG00000226747, MEX3C, PELI3, PIAS2, LRRC49, AKAP9, SIN3B, PJVK, LAMTOR2, NDUFA2, CASKIN2, ENSG00000247844, STT3A, CYB5R4, NUDT1, CHD2, NGEF, POLDIP2, SPRED2, ENSG00000272801, NCOA4, ENSG00000279641,
ENSG00000272438, SUGT1-DT, PIH1D1, AC116025.2, ABHD14A-ACY1, NES, AC007601.2, SP7, POLQ, GNAL, ZNF551, DDIT4, TXNDC9, ENSG00000263212, DOT1L, TNRC6C-AS1, PINK1, NFATC2IP, DEAF1, KDM4D, SNX18, SIRT1, ENSG00000272645, NACC1, CCDC88C,
PHLPP2, ADGRB3, NOL8, ZNF778, ENSG00000259867, RF02164, HAUS3, ENSG00000261886, NCAPH, CDKN2B, TRAM2, COX10, RAD23B, CFAP298-TCP10L, ZNF84, ZMYM3, PSMF1, NOL9, PALS1, MCM8-AS1, CNIH4, TTC21B, GNA12, IBA57-DT, AL353732.1,
ZNF660, LOC101929609, LOC105372295, ATP6V1E2, CLPTM1, TANC1, MOSPD2, SLC39A13, LIAS, BRWD1, ATAD3B, SGMS1, CEACAM1, GRB2, RNU6-299P, DEPDC5, ENSG00000230185, UGT2A3, ENSG00000279423, TUBGCP2, AL450344.3, EIF3H, DLG3, SLC35C1, TLDC2,
SLFNL1, NPTX1, SUGP1, MRPS6, ASPDH, ENSG00000272721, SMG1, ECT2, ZNF83, RNF216P1, CPB2-AS1, FAAP20, ENSG00000275198, POP5, AC005540.1, ENSG00000272459, SLC38A10, FZR1, ENSG00000253196, AL356441.1, GGT6, TIPIN, SHLD1, SIAH1, IGF2R,
P3H3, AC010319.3, CLUL1, NIF3L1, RPS20P29, NFATC3, FAAH, ZBED4, CYCS, ENSG00000279140, LINC00479, ENSG00000257818, AC017002.1, CDKN2D, TNFSF10, PRIM1, ZNF594-DT, R3HDM2-DT, GOLGA8A, CTNNBL1, ABCA17P, RPL22L1, SLC51B, MAP4K4, ZNF821,
KDM5B, AC013565.3, APOO, SBNO1-AS1, SCGB1C2, SETD5, TIMM10B, AC009133.2, BAX, MAST4, SAYSD1, IFNGR1, ZBTB22, GNB2, ST7L, ARAP1, ARHGAP25, TMX1, RNA5S17, IRF2BPL, NBR1, ENSG00000269054, LIME1, METTL2A, APPL2,
ABI1, ELL2, SERPINB1, TBC1D17, BPHL, KIF12, SLC35D2, SLC16A1, NGFR, KLC2, TASOR2, PITPNM3, SNHG20, ENSG00000251396, ENSG00000225806, NOP58, OLFML3, DUSP10, MRPS35, PTPN18, ZNF84-DT, ANP32B, PPARG, SHISA5, LRP2,
TACC1, CRCP, MAPK11, PPA2, PDGFB, IRF3, PALMD, TCAF1, ZNF580, TSR1, RGS2, PPP4R1, KCNH4, OLA1, STK10, ASTE1, PLXNB1, ENSG00000256500, ENSG00000254842, TDRKH, MIR548AW, MEF2D, SLC25A19, AC026785.3, VSTM2A,
RFESD, TPM4, ENSG00000234690, HSD3B7, ZC3H6, AC091564.2, ENSG00000245904, MB, DARS1-AS1, PSMA2, RAB17-DT, GOT2, ISYNA1, PNPT1, REXO2, MALAT1, MED14, TAF1B, KIRREL2, ENSG00000228350, LINC01145, GLMP, PSMC3, ENSG00000279362, ENSG00000228293,
HECA, ATP1B3, HSD17B11, ENSG00000253618, AC084809.1, ENSG00000238221, PHF12, EXOSC3, ZNF787, UGDH, H4C3, SPCS2, TRAPPC8, ZNF892, WDR47, TXNL1, JADE1, FAM133B, IL34, NUP35, RGS3, HEY2, MYADM, GIPC2, ARV1,
GCSAML, MIER2, BIN1, RPS6KA4, TP53, KDM3A, GRK5, TMEM143, YKT6, ARHGEF17-AS1, AC134349.1, SPATA6L, SLC25A53, NOL12, PEG3, ACTN2, AKR1C1, MANEA, AHCYL2, STX6, SLC30A6-DT, FOSB, ENSG00000280734, HDAC7, DISP3,
PSMG1, MIR638, CNPPD1, PFKFB3-AS1, CDKN2C, ZNF76, EHD1, RN7SL160P, TEPSIN, PPP1CA, SMAD3, RPP21, SLC25A5, GYS1, BX323046.1, ENSG00000163602, STAT3, SPOUT1, AC010336.1, METTL26, CBX7, MRPL40, TSPYL2, AL137856.1, PLK1,
LOC124904634, RPF2, RGS9, MISP3, GSN, CRYZ, ENSG00000236200, CCDC68, CPSF3, NMUR1, AC105105.2, ENSG00000259054, ZSCAN16, MPI, SPOCK1, C8orf76, ZGRF1, IDH3A, FOXK2, ROR1, C19orf53, PREP, ENSG00000262691, HDIP1, PRTG,
GANC, CSK, TLCD3A, SYT1, PSMD4, LINC01128, CDKN1B, ENSG00000268133, FAM53B, TBX10, ZNF621, ANKRD55-AS1, DDX6, DRAP1, DIRC3, FHIP2B, NAT8, OPTN, ENSG00000227540, ECI1, TCHP, GALNT4, LOC100506235, PRPF40B, UAP1,
SRGAP1, POGK, RAP1B, SGSH, ENSG00000251003, ENSG00000274259, ENSG00000272822, PSMB7, PSCA, ENSG00000214265, COQ10A, ANKRD13C, ZBTB42, TMEM42, ZNF26, SLC30A9, KANK2, SLC52A2, ENSG00000253695, RMP24, SLC26A10P, FKBP1A, LGALS8-AS1, PMS1, VTN,
CCDC186, RBM3, CTNS, RGMB, ZNF518A, ZFR, ZNF528, APOH, AKIRIN2, NOP16, ENSG00000261002, PROZ, CD46, TBL3, ARPC5L, KATNBL1, ARHGEF2-AS2, ZNF114, AL451085.1, ANAPC16, JMJD7, ATG4C, UBE2D1, SPICP4, AC138393.3,
ENSG00000281126, GRINA, USP37, PUF60, SPTAN1, ENSG00000263020, ENSG00000231188, POLG, BANF1, RABGGTA, SELENOF, POLR3GL, FAXC, THAP1, UBA3, MED27, DEK, PAN3, OXTR, SH3TC2-DT, FABP1, SNORD32A, CXXC4, ST6GALNAC4, RSPH3,
KCNQ2, ARL2BP, RN7SKP91, HEXD, MIR6089, CFAP210, SCLY, ENSG00000253320, GATA2, ENSG00000205360, CENPT, USP3-AS1, AC015813.4, NDUFS1, LARGE1, ARHGAP29, ITIH4, SLC26A2, GPN1, XPO6, TFEB, MIATNB, SAT1, PLAC9P1, ENSG00000257800,
ENSG00000255835, ENSG00000269307, CRAMP1, ENSG00000258655, MCAM, ENSG00000279886, POLR2J4, RTN4RL2, RACGAP1, SLC38A1, ENSG00000275944, NOM1, ENSG00000259467, CDKL4, TMED10, MANBAL, LANCL1, MMP28, ENSG00000224786, PROSER2-AS1, FYTTD1, ENSG00000260170, NSG2, ENSG00000257921, GTF2IRD1,
MYO9B, AL133396.2, TPD52, BMP1, MAP3K11, TSPOAP1, SNHG17, DCPH1, TMPPE, CSHL1, ELP2, ARPP19, SNRNP35, ARID5B, USP35, PPARGC1B, SOCS3, ZER1, ALMS1, MFF-DT, LRP1, RAB35, TCAM1P, ENSG00000237601, TMEM135,
MIR7845, ENSG00000260608, TBCCD1, TCF4, H2AC17, PLEKHG6, ZMYND8, TMX2-CTNND1, KCTD3, ENSG00000230091, DAZAP1, ENSG00000233352, CARD19, CFAP61, TTC6, GALM, BCL2L13, SLC30A5, ENSG00000236527, AIMP1, FAM157A, PIGBOS1, KIF23, ZNF12, RBIS,
SQSTM1, TMEM234, LAMC1, ENSG00000262660, ENSG00000248903, SLC25A26, HDAC4, AC254629.1, SNAP25-AS1, SNORD43, SLC17A5, MED17, MARCHF9, AFF1, MIR549A, MAPK8IP2, APOC2, ENSG00000228288, ACADSB, CSNK1G2, LSM2, CST9, TRAPPC12, MEAF6, SLC16A13,
TMEM230, LOC102724023, VPS36, SPATA17, SLX9, MACROH2A2, GAA, SCAMP1, THOC1, PSME3, PIK3C3, TP53TG1, RUFY3, IRGQ, DR1, QPCTL, HRAS, ENSG00000215067, SCARA3, SEZ6L2, IBA57, MIR7-3HG, GDF9, ENSG00000259060, ENSG00000224157,
CEMP1, AC053503.5, POTEF, MCPH1, SGPL1, KRT8P3, NDC1, COX16, VEZT, RRP36, ENPP3, UTP23, ZNF521, MIR4466, AC002551.1, BANK1, ECE2, USP34-DT, CNOT1, KBTBD11-OT1, ENSG00000173366, IL1R1, NOMO3, NOC2L, ENSG00000259132,
LRRC8C, TRIM65, ABHD3, RNA5SP155, ZBTB4, USP39, DYNLL1, RHOB, RHCE, PARD3B, TMEM45B, CDK18, ENSG00000279068, JAML, TNRC6C, COL1A1, PIGV, BNIP1, UBXN2A, SNX9, EIF2S2, INPP5J, RNFT2, ENSG00000272172, ZNF236-DT,
MIR5091, PLIN4, METTL25B, PSMD14-DT, RAB8A, NUCKS1, BACE1, MRPL52, ENSG00000236255, C17orf113, AC108134.2, ATG10, ATP13A4, FTCD, BTBD16, MRPS12, ANKRD10, ALAD, TMSB10, TRAF7, ENSG00000246323, GPR108, CRYZL2P-SEC16B, GGA1, KSR1,
ENSG00000223813, ANKMY2, PMPCA, LINC03100, ENSG00000224916, ENSG00000279988, WWOX, VGF, PPP5D1P, CASP8AP2, AC142472.1, RELT, ZNF169, HMGB1, ZNF318, TAFA5, EXOC4, CLSTN1, CEBPZOS, STAG1-DT, RTN3, SNORA13, KCNIP1-AS1, KDM3B, AC009961.1,
PNMA1, SLC2A1, SPOCK2, EOLA2-DT, SCAND3, ZNF292, MBD2, EIF2B4, SPATA7, ANO6, MACO1, MRPL20-AS1, ENSG00000260729, TRMO, NOLC1, STXBP4, ZNF91, CFL1, STX16-NPEPL1, AKR1A1, LOC100130612, CLYBL, XKR8, CAPNS1, TACC3,
HDAC2, PPP1R9A, NCBP2AS2, POU4F1, PIP4K2B, STAT1, ENSG00000269095, CROCCP2, SCMH1-DT, DOK4, ARHGEF1, MYL6, AP005329.3, RPL7A, TMEM30A-DT, SEPTIN7, MATCAP2, CCDC71, GEMIN7, RNPS1, ZBTB49, NAA20, PLSCR1, CLTCL1, MAFK,
MIR759, PLXNB3, H4C8, PLPP6, PARN, PSORS1C1, DNAJB4, SPC24, PSMC4, POC5, FTL, AC069185.1, MRPL45, PPT2, Z93930.3, RCOR1, RIDA, LRRC8B, ENSG00000225506, UBXN2B, ENSG00000259827, LRSAM1, TRAPPC9, ENSG00000256030, PPP1R3C,
TMEM222, MAB21L4, ENSG00000182057, MAX, UBE2E3, PIM1, NDUFA13, GOLGA7B-DT, ARL6IP6, ARRB2, SPNS1, SPAG7, AL033504.1, ETV5, PIR, ENSG00000120341, OGDHL, ENSG00000204872, DGAT2-DT, CCDC18, MIEF2, AC092279.1, ENSG00000237004, ARL8B, KRAS,
LINC00485, IL1RAP, AC027801.1, BPGM, TMEM94, ENSG00000228816, TXNRD1, MTHFR, SNORA44, SF3B4, RPL23AP21, SOWAHD, SH2B2, LOC101929408, ENSG00000273272, MARK4, LOC124904154, ETNK1-DT, FUT6, ITGAE, PTPN23, WDR55, TUBA1B, SLC38A6, C1QL4,
MBD3L1, DHX33, GRHL1, HUS1, ADAT3, GCNT1, SIRT3, HLA-L, AC009163.7, ENSG00000228175, ZFYVE1, ADPRS, CNOT9, SACM1L, LIMK2, SRSF7, ENSG00000267282, PITX3, GCLM, S1PR2, ZNF675, ATAD2, SLC39A1, WDR83OS, SLC13A5,
INTS6, GALE, RPL30, TUBA3FP, ELF3, TSHZ1, RAB18, AC008443.4, CARS1, SAP30BP, ENSG00000245958, TRIP12, HDGF, NOL6, ENSG00000163156, TOR1A, ZNF562, ZMYM1, PDAP1, ETFRF1, PPP5C, ENSG00000235645, LOC124903629, TMEM179B, DIS3L-AS1,
RPS6, C22orf46P, ENSG00000259923, ENSG00000225979, DPH3, MKRN3, CUX2, NINJ1, WRAP73, REN, TDP2, HIRA, PUS3, CAMTA1, PPP1R11, SNORD54, TFF3, PCM1, SEL1L3, AL117335.1, LYSMD1, VPS28, MRPL34, DSC2, CCR1,
C6orf136, SUPT16H, SF1, ENSG00000186448, NKTR, NUDT13, RAB3C, CMC4, SPAG16, CCND3, OGFR-AS1, NME1-NME2, ENSG00000186184, KCTD14, AC009812.1, TNFRSF10A-DT, AC087239.1, IGLVV-66, LOC100420879, DDX54, GLIS2, SYNRG, ZNF556, COPS7B, VPS72,
NUS1, PRXL2A, CCDC3, MAP4K3, SOCS6, RGP1, MYL6B, RN7SL736P, UTP6, NOB1, TMEM131L, NEK3, ENSG00000267314, CSRP1-AS1, TSPAN8, ENSG00000274269, AC113398.2, TSPAN10, BACH2, SLC25A25, KLHL18, RAD17, RERG, GALNT10, SLC2A4RG,
STAG3, TRIP13, KCTD6, TIAL1, MIR4645, LNCOC1, LBHD1, TTC23L, CROT, CKMT2, MTX2, NLE1, SNORA14B, LMNA, ADPGK, SAMD15, SSX2IP, DYNC1LI1, ENSG00000254854, ZNF44, PRDX5, SPAG4, DCBLD2, UBOX5, VPS16,
ISL2, SHANK2, PI4KB, ASH2L, KCTD5, SNRPD2, DCP1A, ENSG00000262772, DPH6, ENSG00000248925, TMEM245, OS9, HS3ST3B1, ZNF484, AP1S1, CRBN, TMEM50B, SFN, ENSG00000273047, ROCK2, ATP6V0A4, ENSG00000215154, ENSG00000100101, FAM13C, EPS8L3,
TPK1, CEP44, FAM222B, ANXA3, MRPS2, TAF9B, LPGAT1-AS1, RNA5SP60, STRN4, ENSG00000267740, PISD, SGSM3, POM121, LOC105373974, AL627230.4, DGKA, TRAM2-AS1, ATXN1, SEC13, ENSG00000234509, ZDHHC8BP, THUMPD3-AS1, PHACTR2, ENSG00000278952, ENSG00000274691,
ENSG00000271200, AGO3, G6PC3, GLI1, UIMC1, AC013394.1, CDKAL1, ST6GAL1, RNU1-38P, AL132801.1, KMT2C, LEKR1, POP7, ZNF865, PCDHB13, ACSL6, RPL29, AL365436.2, TOMM40, BRD9, ADO, GAK, N4BP2L2, RARS1, LHX6,
USH1G, CAMKK2, ENSG00000279663, ENSG00000262801, SETDB1, ANKEF1, RNVU1-15, MYO1A, RPL3, ENSG00000216519, POLK, TRADD, SEC14L2, ZNF566, RAB43, GPX1, DCK, ZNF703, GBX2, TOGARAM2, LIN28B, LOC124906712, PHIP, LINC03146, APOBEC3D,
RIF1, ENSG00000249216, VASH2, MBD1, TNKS, C2CD5, KNSTRN, CHLSN, PABPC1, ZFR2, ENSG00000260274, TCF12, KRT18, MYL12B, ENSG00000235084, GTF2A2, ZNF146, MRPL55, NBPF1, AP000350.5, STAT6, LINC02458, IFI30, INTS10, TSNAX-DISC1,
DENR, APOLD1, PRPH, EFHC1, TIMP3, CFAP52, DCAKD, STXBP5, TTLL8, SMAD7, CISH, ENSG00000236307, NCOA7, C5orf24, HSD17B14, IL17RD, SNX8, TRAPPC11, DCAF5, ENSG00000141979, AFG2B, ALDH6A1, TRNT1, JMJD4, FAM86GP,
MON2, PELO-AS1, TUBD1, TAX1BP3, DNAJC8, ERV3-1, CCDC74BP1, TNFRSF14, ABI2, PDF, RPL23AP5, VAMP7, LOC105372430, CIMIP2C, ENSG00000273340, MAP4K5, ISG20, CLDN11, SLC37A3, ZNF771, HHATL-AS1, ZNF528-AS1, ACADS, HSF2BP, AC087222.1,
SART1, SDCCAG8, UTRN, PPP1R8, ENSG00000233098, ENSG00000264057, AL355297.2, ZNF260, IFT172, CHRNB1, AL139120.1, RIPOR3-AS1, ZNF628, ATF7IP, IGLV4-69, AL732314.6, KLF5, LINC00467, NME9, ENSG00000148362, CPN2, ENSG00000214559, TMEM167B, GNAQ, SUPT20H,
AMZ2, WIPI1, CRYZL1, ENSG00000228404, TSLIG3B, TAX1BP1-AS1, SMARCAD1-DT, LDAH, FRK, LINC01511, CATSPER2P1, FOS, PPP1R9A-AS1, NRBP1, BRD2, SNORD95, NOTCH2P1, ZNF28, ENSG00000260702, ENSG00000254233, UNC119B, TCERG1, MYOM1, DLC1, CASP9,
TENT2, DNPEP, RUBCN, ACAT2, NRXN2, DMTN, TXNIP, RYK, ZMAT5, HCN3, CHCHD7, KBTBD6, STARD3NL, ECHDC1, ZNF225-AS1, SCAMP4, NPHP3-AS1, SLC67A2, PRDX4, CFAP418-AS1, DNMT3B, ENSG00000281311, REEP5, SLC4A2, ENSG00000200084,
SELENOK, ASXL2, MYO1B-AS1, KLHL8, ACP6, LSM7, RPL14, TCP11L1, MGA, SNORD5, NSMF, CORO1A, ENSG00000226314, ZSCAN26, PCBP1-AS1, CTNNB1, AAAS, CDC123, PAQR7, C11orf58, SLC9D1, ENSG00000260352, NIPSNAP2, ENSG00000279488, MPHOSPH10,
RETREG2, COQ8B, SLC27A2, ENSG00000264300, CERS2, BPNT1, BCLAF1, ESPL1, PLOD2, ERCC1, CCDC59, YWHAE, DCUN1D1, DMXL1, MIR3621, TRPC3, AC254633.1, SCD, N4BP2L1, RASAL2-AS1, BEGAIN, CEP57L1, FIGN, ZNF770, PDZD7,
ENSG00000176912, KDM4C, UBE2V1P4, ENSG00000279742, MINDY3, OPA1, POGLUT3, RPS3A, FAH, THOC3, DEDD, LDAF1, MDC1, CTPS2, CHMP2B, FOXN3, TRIM17, MKNK1, MITF, AL137784.2, ENSG00000257327, MTERF1, ENSG00000256950, ANKS6, LINC02579,
APOL2, TMEM254, ENC1, LCLAT1, ENSG00000276141, PDLIM5, ZC3H10, SYF2, SGSM2, ZC3H15, ZNF335, DDX3X, ZNF227, CHERP, CFAP65, MBIP, TADA1, RALGDS, FGGY, COX6B1, DLG2, MIR3936HG, SPACA5, SLC25A42, USP3,
ENSG00000227946, ARL2-SNX15, PEX6, ZMAT2, MYC, GGT7, CNPY4, FMNL1, GSR, WASF2, NOC4L, KYAT3, PES1P2, LOC102724877, DYNLL2-DT, SH3BP2, KDM8, LINC01549, DRC2, SIPA1, SENP7, GNPNAT1, MED22, PPIEL, PRIMPOL,
ENSG00000275674, SGK3, TTC36-AS1, DARS1, TMX2, ENSG00000228791, IFT140, BAD, SYVN1, AC004803.1, SHC1, PPWD1, RGPD8, CYP2D6, MRAS, ASF1A, MECOM, NUCB1, TBC1D10A, NSL1, MIR6790, ITGA7, NPC1, AC064807.3, ENSG00000279747,
GART, MRPL30, CCDC38, PIK3R2, MANSC1, GNB1-DT, RDH13, MFSD1, SLC35B3, ZC3H8, UGGT1, HDAC8, ENSG00000230104, FAM107B, HDAC10, DEPDC1B, PKD1L2, LOC100505942, STMN3, KHNYN, ZNF813, ZNF212, ENSG00000278050, AL592402.1, DEDD2,
RHOT1, SNRPF, ATG4B, AC009269.5, OSTM1, ARSK, ANKRD20A3P, SAP30, PRRC2A, R3HCC1L, LOC105369167, SKP1, PCIF1, AL133215.1, CCDC83, WAC, AL160290.1, AL731566.2, TEC, YIPF6, TRIB1, IZUMO4, GTF2H3, ALOX5, LRRD1,
B3GNT4, TBX3, STAT5B, SCAI, HCFC1R1, DCTN1, EDC4, UTP18, SMARCC2, CCDC124, PRUNE1, ENSG00000249572, MYO15A, EXOSC5, HOOK1, ABLIM1, CCL20, ENSG00000242073, RNU6-1, AP5Z1, FANCG, TMCO1, MAGI2, RB1-DT, BRF2,
SLC12A6, PDXP-DT, RPL4P6, TCTA, TIGD4, LMF2, ZNF549, AC012313.9, IGFL4, BCAT1, VAMP3, OSR2, DHPS, AC002310.2, CDIN1, ENSG00000280530, CERS6, RNF7, LSP1P4, XYLT2, AP1M2, HSD11B1L, DDB1, MIR2113HG, F2,
ATP8A1, MIA3, PNRC2, FDFT1, ENSG00000183514, RAD50, DOCK6, ENSG00000204121, GLCCI1, POMGNT1, TMEM179, AC025437.4, NUDT18, AP005137.2, CUX1, UBE2I, SELENBP1, NHLRC3, BTBD10, CEP152, AC034102.3, LCN12, RWDD3, HOOK2, AC005523.1,
GARNL3, BORCS5, ZBTB41, ELOVL2, C9orf43, CRYZL2P, HAVCR1, PLPP2, ADSL, NDUFAF7, CCDC174, LYPLAL1-DT, ABHD14B, CDCA3, NUTM2B-AS1, ZNF20, C1RL, FOXO3, CLCN2, SGTA, DECR1, SYS1, PAFAH1B1, GTPBP4, SLC16A3,
FASTKD5, SLC2A14, ERICH6, OMA1, SDC1, WDCP, ENSG00000228903, MCM3AP-AS1, STAT4-AS1, STOML2, PDZD9, PBX2, HSPA6, TTC13, SAAL1, SUZ12, ENSG00000274086, ENSG00000253633, AJM1, FBXL18, MLLT10, PRKG1, HSP90AB1, COMMD6, AC128709.3,
AL645941.1, ERCC6L2-AS1, LASP1, SF3A2, SNRNP70, CC2D1A, THUMPD1, RPS26, MKRN1, FAM3A, NRP1, AC010271.2, SKIC3, ERGIC1, MAN2C1, ADAM15, MORN4, TMEM129, TSPAN13, AL008718.2, KCNQ1OT1, SLC37A4, AFF4, TMEM121B, ZNF721,
CENPH, ODF2, SNORD13, C1QTNF1, EYA3, ZNF385C, CDC16, PGBD2, ESF1, XNDC1N, MCM3, ADAR, AL121583.1, AIP, MRPS24, ANTKMT, TBL1X, TP53BP2, ZNF555, PLPBP, ENSG00000265257, BCL9L, GNB5, BZW2, LOC102724159,
ENSG00000271849, ZNF10, C1S, UBE2C, CFDP1, LINC01144, ACSL3, LOC124901355, ABHD2, NBR2, OGT, AP5M1, PIGU, STUB1, ARID4A, NSUN5, FAM86KP, GPALPP1, IMMP2L, ACOT13, ELL3, CDYL-AS1, CRTC3, LPXN, NCOA6,
RPL37A, PPCDC, GAS2L3, PTCD1, LINC02193, SH3BP4, RBPMS, SLC22A23, NSUN6, PC, UBE2R2-AS1, GFM1, NELFB, RRM2B, MAGOH, OSER1-DT, AC078846.1, SLC66A3, PDHX, GPC6, BRD3, METAP1, TUFT1, PSMB6, PPIG,
YAE1-DT, ST3GAL3, ZNF133, ENSG00000253047, SNU13, PHYHD1, TTLL11, ZNF789, PCF11, GOSR2, PLOD1, LOC124904795, ENSG00000275395, SNX10-AS1, TRIM52, OTUB1, AC090791.1, ANKRD42, ZBTB38, TSPAN14, PKM, TEN1, LINC02614, AL360012.1, FBXO45,
AC134682.1, FANCI, RANGAP1, GUF1, PGS1, AC008914.1, LINC01229, LINC01101, PRMT9, AP002761.4, JMJD1C, VCF1, PARK7, SMARCAL1, SVOP, C2CD2, FOXRED2, ZNF334, GSPT1, PSMD7-DT, GTF2A1, ROGDI, MRPS33, MPP2, ZFTRAF1,
ACVR1C, LINC01637, MED31, AARS1, SPPL2B, BUB1, PARAIL, ARHGAP26, EIF4G2, ABHD11, ZW10, FLJ38576, ENSG00000279446, DNAJC2, ENSG00000258404, BLTP3B-DT, AC005696.1, WDTC1, HAGH, DBNDD2, RPL28, MIA2-AS1, CCNG2, FAT3, RBSN,
VTRNA1-3, TBL1XR1, AC004817.3, HMGXB3, ATP6V1B1-AS1, RNF19B, IGLV1-51, ZNF713, MMRN1, DTNB, HNRNPL, HAUS4, CALCA, ACSF2, ZNF81, TCEA1, ENSG00000247199, TOX3, SMTN, AC080013.5, RNU5A-8P, UBE4A, CACTIN, ATP2A2, DNASE1,
STMP1, ARID2, ACAA1, ENSG00000258504, DAG1, FADS1, MLLT6, NR2C1, TGIF1, LTAP1, RIOK2, TNFRSF21, MRPL28, ABRAXAS2, AL365356.4, DUSP14, FBXW4, ENSG00000269646, MIR4799, TOM1L2, SRRM2, TSEN2, AL121761.1, BASP1-AS1, SKA1
